maternal imprinting
Mus musculus (genes given as human orthologs), Harmonizome dataset MPO Gene-Phenotype Associations

the establishment of heritable alterations in the activity of a gene that depend on whether it passed through the maternal germline, but that are not encoded by DNA itself (Mammalian Phenotype Ontology, MP_0003122)

Link: http://www.informatics.jax.org/searches/Phat.cgi?id=MP:0003122
Set type: phenotype
Association: gene-phenotype associations from phenotyping studies of knockout mice
Measurement: association by various assays depending on phenotype

Genes (19):
PEG3, NDN, MAGEL2, DLK1, RASGRF1, PEG10, DIO3, PLAGL1, KCNQ1OT1, AIRN, GNAS, IGF2R, AXIN1, MEG3, IGF2, ASIP, SNRPN, SGCE, MEST
